Gene set: VDR human tf ARCHS4 coexpression
Species: Homo sapiens
Database: Enrichr library ARCHS4 TFs Coexp
Set type: genes whose expression correlates most with the named gene across public RNA-seq samples
Resource: http://amp.pharm.mssm.edu/archs4

Genes (299):
ABCC3, ABCD1, ACE, ACE2, ACSL5, ADGRG7, ADTRP, AGR2, AKR7A3, ALDOB, AMN, ANO9, ANPEP, ANXA11, AOC1, APOBEC1, AQP8, ARHGEF16, ARL14, ATP8B1, B3GALT5, B3GNT3, BAIAP2L2, BCL2L15, BCL3,
BTNL3, BTNL8, C11orf86, C17orf78, C1QC, CANT1, CAPG, CAPN5, CAPN9, CASP5, CBLC, CCL15-CCL14, CCL25, CCR1, CD14, CD68, CDC42EP5, CDH1, CDH17, CDHR2, CDHR5, CDKN2B, CDX1, CDX2, CEACAM1,
CEACAM7, CEBPB, CES2, CHMP4B, CHP2, CLCA1, CLCA4, CLDN23, CLDN3, CLDN4, CLDN7, CLEC5A, CLRN3, CMKLR1, CORO1B, COXFA4L3, CPO, CPT1A, CREB3L3, CTSA, CTSB, CTSD, CTSZ, CXCL16, CYBRD1,
CYP4F12, DEFA6, DGAT1, DHRS11, DMBT1, DNM2, DPEP1, DSC2, EFHD2, ELF3, ELMO3, EMILIN2, ENPEP, ENTPD8, EPCAM, EPS8L3, ERAP1, ERICH4, ESRRA, ETHE1, FABP1, FABP2, FABP6, FAM3D, FCGBP,
FCGRT, FLVCR2, FOSL2, FPR3, FURIN, FUT3, FXYD3, GALNT3, GBA3, GBP3, GCNT3, GGT6, GK, GMDS, GNA11, GPA33, GPR160, GPR84, GRN, GUCA2A, GUCA2B, GUCY2C, HEPH, HHLA2, HLA-DMB,
HLA-DPB1, HLA-DRB1, HNF4G, HSD11B2, HSD17B11, IFI30, IGHA2, IGHV3-74, IHH, IL13RA1, IL22RA1, INAVA, ISX, ITLN1, ITLN2, KCNQ1, KLF5, KRT20, LAD1, LAMP1, LASP1, LGALS2, LGALS4, LGALS9, LILRB4,
LIMA1, LRP10, LRRC19, LRRC31, LRRC66, LYPD8, MAN2B1, MAOA, MAPK13, MEP1A, MEP1B, METRNL, MGAM, MGAT1, MGAT4B, MISP, MOGAT2, MS4A12, MST1R, MTMR11, MTTP, MUC13, MUC17, MUC2, MUC3A,
MVP, MYH14, MYO15B, MYO1A, MYO1D, MYO5B, NAALADL1, NBL1, NHERF4, NIBAN2, NIPAL2, NLRP6, NXPE1, NXPE4, OLFM4, PCK2, PHGR1, PIGR, PILRA, PKP3, PLA2G2A, PLAUR, PLB1, PLCB3, PLEKHG6,
PLEKHO2, PLS1, POF1B, PPARD, PPP1R14D, PRAP1, PRKCD, PRR15, PRR15L, PRSS8, PTPRH, RAPGEF1, RAPGEFL1, RBM47, REG3A, REG4, RETSAT, RNPEP, RP11-22B23.1, RP11-77K12.7, RP3-340H11.2, RPS6KA1, S100A11, SBNO2, SCAMP2,
SDC1, SDCBP2, SECTM1, SELENBP1, SELENOP, SERINC2, SGPP2, SH3BP1, SI, SIGLEC9, SIRPA, SLAMF8, SLC10A2, SLC13A2, SLC15A1, SLC15A3, SLC26A2, SLC26A3, SLC36A1, SLC37A2, SLC39A5, SLC43A2, SLC46A3, SLC51B, SLC5A1,
SLC67A1, SLC6A19, SLC7A7, SLC7A9, SLC9A3, SPINK4, SPINT1, SQOR, SRC, ST14, ST6GALNAC1, STAT6, SUSD6, TBC1D2, TDP2, TEP1, TFF3, TICAM1, TJP3, TM4SF20, TM6SF2, TMBIM1, TMEM127, TMEM238L, TMEM253,
TMEM45B, TMEM54, TMIGD1, TNFRSF14, TNFRSF1A, TNFSF13, TNIP1, TOR4A, TPRG1L, TRIM15, TRIM31, TSPAN8, TST, TYMP, UGT2B17, URAD, USH1C, VASP, VIL1, VILL, XPNPEP2, ZBTB7B, ZG16, ZZEF1
